Organism: Homo sapiens
Source: Enrichr library COVID-19 Related Gene Sets 2021
Set type: gene sets from coronavirus studies: infection signatures, host interactors and screen hits
Resource: https://maayanlab.cloud/covid19/

Genes (371):
ABCB4, ACAT2, ACKR5, ADAM22, ADGRG3, AFAP1L2, ALDH7A1, ALPK3, ANKRD36C, ANLN, APOD, AQP7, ARHGAP11A, ARHGDIB, ARHGEF39, ASPM, ATAD2, ATAD5, AUNIP, AURKA, AURKB, BEGAIN, BIRC5, BORA, BRCA1,
BRCA2, BRIP1, BTBD18, BUB1B, CA12, CALML3, CAMP, CAPN8, CAPRIN2, CCDC178, CCDC88A, CCNA1, CCNA2, CCNB1, CCNB2, CCNE2, CCNF, CD109, CD4, CDC20, CDC25A, CDC25B, CDC45, CDC6, CDCA2,
CDCA3, CDCA7, CDCA8, CDKN3, CEMIP, CENPA, CENPE, CENPF, CENPH, CENPN, CEP55, CFH, CHAF1A, CHEK1, CIDEA, CIT, CKAP2, CKAP2L, CLDN19, CLSPN, CMYA5, CNTD1, CRYBG2, CRYGS, CSDC2,
CSE1L, CSF2, DDIAS, DEPDC1, DEPDC1B, DHCR7, DHX35, DIAPH3, DLGAP5, DNA2, DNHD1, DNMT1, DONSON, DPYSL2, DQX1, DSCC1, DSN1, E2F1, E2F8, ECM1, EFR3B, EGR1, ELN, ELOVL6, EPPIN,
ERCC6L, ESCO2, ESPL1, ETV1, ETV4, ETV5, EVL, EXO1, FADS1, FADS2, FAM227A, FANCA, FANCB, FANCD2, FANCG, FANCI, FASN, FBXL6, FBXO5, FBXW10, FBXW12, FDFT1, FDPS, FEN1, FGFBP1,
FIGNL1, FLG2, FMNL3, FOS, FOXM1, FSCN1, FTO, GALT, GAS2L3, GAS7, GEN1, GINS1, GINS2, GINS4, GIPR, GJB1, GLB1L, GLYCTK, GMPPB, GPR151, GPR162, GSN, GSTCD, GTSE1, HAS3,
HASPIN, HCN3, HDC, HEATR5B, HEATR9, HELLS, HJURP, HMGCR, HMGCS1, HMMR, HNRNPA2B1, HR, HYAL1, IDI1, IDO1, IFT70A, IGFBP6, IGSF9, INCENP, INSIG1, INTS2, IQGAP3, IRF3, ITGA11, ITPRIPL2,
JAG1, KIF11, KIF14, KIF15, KIF18B, KIF20A, KIF20B, KIF22, KIF23, KIF2C, KIF4A, KIFC1, KNL1, KNSTRN, KNTC1, KPNA2, KPNA7, KRT4, LAG3, LDLR, LGALS7, LGI3, LGR6, LGSN, LIPA,
LMNB1, LMNB2, LRP8, LRRC18, LSS, LUC7L3, LZTS1, MAT2A, MCM10, MCM2, MCM3, MCM5, MCM6, MCM7, MELK, MFSD2A, MICAL2, MKI67, MLLT11, MMAB, MND1, MRC2, MROH9, MSMO1, MUC19,
MVD, MVK, MX2, MYBL2, MYO19, NACAD, NCAPD2, NCAPG, NCAPG2, NCAPH, NDC80, NEK6, NGEF, NLRP1, NMU, NOL6, NPIPB15, NPIPB9, NRARP, NRM, NRP1, NUF2, NUP205, NUSAP1, OAS3,
ORC1, ORC6, OSBPL3, PADI1, PADI3, PAICS, PARPBP, PBK, PCLAF, PCSK9, PDLIM7, PHF19, PHLDB2, PIF1, PIGL, PIMREG, PKMYT1, PLA2G3, PLA2G4F, PLAT, PLCXD1, PLEKHG2, PLK1, PNPLA3, PRR11,
PSRC1, PTTG1, RACGAP1, RAD51AP1, RAET1E, RBL1, RBM20, REXO5, RFC3, RFC4, RIMKLB, RRM1, RRM2, RUMY1, RUMY2, RUMY3, S100A13, SACK1D, SAMD15, SCD, SERPINB11, SGO1, SH3BGRL3, SHCBP1, SKA1,
SLC12A2, SLC17A9, SLC29A2, SMC2, SMC4, SMTN, SNORC, SOX8, SPAG5, SPC24, SPC25, SPOCK3, SPRY4, SQLE, SREBF1, SRSF2, STAR, STARD4, STARD9, STIM2, STK31, STMN1, SUV39H2, SYNGAP1, SYT16,
SYT5, TACC3, TAGLN, TCERG1, TCF7, TEX52, TGFB1I1, THEM5, TICRR, TIMP1, TK1, TLR10, TMEM131L, TMEM234, TMEM253, TMEM63A, TMEM97, TMPO, TOP2A, TP53AIP1, TPM2, TPX2, TRA2B, TRIM13, TRIM59,
TRIM7, TROAP, TTF2, TTK, TTLL6, TUBA4A, TUBB, TUBG2, UBE2C, UBE2S, UHRF1, VCAN, VMP1, VWA3A, WDHD1, WDR27, WDR76, XRCC2, ZBED5, ZNF367, ZWINT

Gene list: Top 500 upregulated genes in human nasal epithelial cells with SARS-CoV-2 infection (Mutant, 24 hpi) from GEO GSE162131
Study: GSE162131
